Schnyder corneal dystrophy ORPHA:98967
Homo sapiens, Enrichr library Orphanet Augmented 2021

Set type: genes associated with a disease
Resource: http://www.orphadata.org/

Genes (101):
- AAR2 (AAR2 splicing factor)
- ABT1 (activator of basal transcription 1)
- ACTR5 (actin related protein 5)
- ADSL (adenylosuccinate lyase)
- ALG1 (ALG1 chitobiosyldiphosphodolichol beta-mannosyltransferase)
- ALG3 (ALG3 alpha-1,3- mannosyltransferase)
- APRT (adenine phosphoribosyltransferase)
- B4GALT3 (beta-1,4-galactosyltransferase 3)
- BYSL (bystin like)
- C1orf174 (chromosome 1 open reading frame 174)
- CLPP (caseinolytic mitochondrial matrix peptidase proteolytic subunit)
- COX10 (cytochrome c oxidase assembly factor heme A:farnesyltransferase COX10)
- DAP3 (death associated protein 3)
- DCPS (decapping enzyme, scavenger)
- DCTPP1 (dCTP pyrophosphatase 1)
- DDX28 (DEAD-box helicase 28)
- DDX39A (DExD-box helicase 39A)
- DDX56 (DEAD-box helicase 56)
- DPH2 (diphthamide biosynthesis 2)
- DUS3L (dihydrouridine synthase 3 like)
- EEF2KMT (eukaryotic elongation factor 2 lysine methyltransferase)
- EIF2B1 (eukaryotic translation initiation factor 2B subunit alpha)
- ELP5 (elongator acetyltransferase complex subunit 5)
- ELP6 (elongator acetyltransferase complex subunit 6)
- EMG1 (EMG1 N1-specific pseudouridine methyltransferase)
- EXOSC2 (exosome component 2)
- EXOSC5 (exosome component 5)
- FASTKD4 (FASTK mitochondrial RNA regulator 4)
- FBL (fibrillarin rRNA 2'-O-methyltransferase)
- FDXACB1 (ferredoxin-fold anticodon binding domain containing 1)
- FLAD1 (flavin adenine dinucleotide synthetase 1)
- FXN (frataxin)
- GCDH (glutaryl-CoA dehydrogenase)
- GEMIN4 (gem nuclear organelle associated protein 4)
- GEMIN7 (gem nuclear organelle associated protein 7)
- GRWD1 (glutamate rich WD repeat containing 1)
- HARBI1 (harbinger transposase derived 1)
- IMP4 (IMP U3 small nucleolar ribonucleoprotein 4)
- ISG20L2 (interferon stimulated exonuclease gene 20 like 2)
- JAGN1 (jagunal vesicle mediated transporter 1)
- KTI12 (KTI12 chromatin associated homolog)
- LYAR (Ly1 antibody reactive)
- MARS2 (methionyl-tRNA synthetase 2, mitochondrial)
- MPV17L2 (MPV17 mitochondrial inner membrane protein like 2)
- MRM2 (mitochondrial rRNA methyltransferase 2)
- MRM3 (mitochondrial rRNA methyltransferase 3)
- MRPS12 (mitochondrial ribosomal protein S12)
- MRPS18B (mitochondrial ribosomal protein S18B)
- MRTO4 (MRT4 homolog, ribosome maturation factor)
- MTFP1 (mitochondrial fission process 1)
- NIP7 (nucleolar pre-rRNA processing protein NIP7)
- NOB1 (NIN1 (RPN12) binding protein 1 homolog)
- NOP16 (NOP16 nucleolar protein)
- NOP2 (NOP2 nucleolar protein)
- NR2C2AP (nuclear receptor 2C2 associated protein)
- NSUN5 (NOP2/Sun RNA methyltransferase 5)
- NUP62 (nucleoporin 62)
- NXT1 (nuclear transport factor 2 like export factor 1)
- PA2G4 (proliferation-associated 2G4)
- PDCD2L (programmed cell death 2 like)
- PIGW (phosphatidylinositol glycan anchor biosynthesis class W)
- PINX1 (PIN2 (TERF1) interacting telomerase inhibitor 1)
- PMPCA (peptidase, mitochondrial processing subunit alpha)
- PNO1 (partner of NOB1 homolog)
- POLE3 (DNA polymerase epsilon 3, accessory subunit)
- POLR1B (RNA polymerase I subunit B)
- POLR1C (RNA polymerase I and III subunit C)
- POLR1E (RNA polymerase I subunit E)
- POLR3K (RNA polymerase III subunit K)
- POP5 (POP5 ribonuclease P/MRP subunit)
- PPAN (peter pan homolog)
- PRPF4 (pre-mRNA splicing tri-snRNP complex factor PRPF4)
- PSMB2 (proteasome 20S subunit beta 2)
- PSME3 (proteasome activator subunit 3)
- RAE1 (ribonucleic acid export 1)
- RFT1 (RFT1 glycolipid translocator homolog)
- RPP38 (ribonuclease P/MRP subunit p38)
- RPS3 (ribosomal protein S3)
- RPUSD2 (RNA pseudouridine synthase domain containing 2)
- RPUSD4 (RNA pseudouridine synthase D4)
- RRP9 (ribosomal RNA processing 9, U3 small nucleolar RNA binding protein)
- SF3A3 (splicing factor 3a subunit 3)
- SGF29 (SAGA complex associated factor 29)
- SLC25A19 (solute carrier family 25 member 19)
- SLC25A38 (solute carrier family 25 member 38)
- SURF2 (surfeit 2)
- SWSAP1 (SWIM-type zinc finger 7 associated protein 1)
- TIMM8A (translocase of inner mitochondrial membrane 8A)
- TMEM186 (transmembrane protein 186)
- TMEM223 (transmembrane protein 223)
- TOE1 (target of EGR1, exonuclease)
- TWNK (twinkle mtDNA helicase)
- UBIAD1 (UbiA prenyltransferase domain containing 1)
- UQCC4 (ubiquinol-cytochrome c reductase complex assembly factor 4)
- UTP4 (UTP4 small subunit processome component)
- WDR4 (WDR4 tRNA N7-guanosine methyltransferase non-catalytic subunit)
- YARS2 (tyrosyl-tRNA synthetase 2)
- YRDC (yrdC N6-threonylcarbamoyltransferase domain containing)
- ZC3HC1 (zinc finger C3HC-type containing 1)
- ZNF526 (zinc finger protein 526)
- ZNF689 (zinc finger protein 689)
